bax complex
Homo sapiens, Harmonizome dataset COMPARTMENTS Text-mining Protein Localization Evidence Scores

An oligomeric protein complex consisting of BAX, a member of the Bcl-2 family of anti- and proapoptotic regulators. (Gene Ontology, GO_0097144)

Set type: cellular component
Association: protein-cellular component associations from automated text-mining of biomedical literature
Measurement: association by text-mining

Genes (19):
BAX, XRCC6, CCN4, MTCH2, WNT1, BCL2L11, STING1, VDAC2, CASP3, SAMHD1, BCL2L1, TOMM40, TP53, CLU, RAD50, IRF3, CASP8, MRE11, NPM1
